# Biliary Intraepithelial Neoplasia

Organism: Homo sapiens
Source: Harmonizome dataset DisGeNET Gene-Disease Associations
Set type: disease
Association: gene-disease associations curated from genetic association studies
Measurement: genetic association by data aggregation from genome-wide association and other genetic association studies

Genes (13):
- PDX1 (pancreatic and duodenal homeobox 1)
- H2AX (H2A.X variant histone)
- KRAS (KRas proto-oncogene, GTPase)
- GNAS (GNAS complex locus)
- TP53 (tumor protein p53)
- ZC3H12A (zinc finger CCCH-type containing 12A)
- MUC5AC (mucin 5AC, oligomeric mucus/gel-forming)
- ABCB4 (ATP binding cassette subfamily B member 4)
- ERBB2 (erb-b2 receptor tyrosine kinase 2)
- FBN2 (fibrillin 2)
- SMAD4 (SMAD family member 4)
- HES1 (hes family bHLH transcription factor 1)
- BECN1 (beclin 1)

Link: https://www.disgenet.org/browser/0/1/0/C0586358
